Phenotype: fat cell
Species: Drosophila melanogaster
Database: FlyBase phenotype annotations (phenotypic class, or the anatomical structure affected)
Description: A cell that is the principal cell type of the fat body and is filled with lipid droplets.
Identifier: FBbt:00046052
Synonyms: adipocyte; adipose cell; fat body cell
Parent terms: is a somatic cell; part of adipose system
Child terms with annotated genes: larval fat cell (15)

Genes whose perturbation gives this phenotype (5):
- Arl8 (ADP ribosylation factor-like 8): Arl8<e00336> (third instar larval stage) PMID:30590083
- kat-60L1 (katanin p60-like 1): kat-60L1<BE6> (third instar larval stage) PMID:31006649
- Mtmr6 (Myotubularin related protein 6): Mtmr6<Δ> (decreased number, somatic clone, third instar larval stage) PMID:32915229
- Tom40 (Translocase of outer membrane 40): Tom40<CRISPR> (early third instar larval stage, somatic clone) PMID:29909722
- ttm50 (tiny tim 50): ttm50<CRISPR> (early third instar larval stage, somatic clone) PMID:29909722

Further genes annotated to more specific terms (15):
mTor, Rab3-GAP, Saysd1, TORIP, Atg14, Sgsf, for, Pten, osi, scny, Torsin, Ctns, Nup35, Axn, Recs1
